Organism: Homo sapiens
Source: miEAA, GO Annotations indirect mature

microRNAs (38):
hsa-miR-1252-3p hsa-miR-126-3p hsa-miR-1277-5p hsa-miR-130b-5p hsa-miR-183-5p hsa-miR-190a-3p hsa-miR-202-3p hsa-miR-21-5p hsa-miR-221-3p hsa-miR-26a-5p hsa-miR-29b-3p hsa-miR-29c-3p hsa-miR-3124-3p hsa-miR-335-5p hsa-miR-3646 hsa-miR-410-3p hsa-miR-4753-3p hsa-miR-4768-5p hsa-miR-495-3p hsa-miR-5011-5p hsa-miR-5092 hsa-miR-514a-3p hsa-miR-514b-3p hsa-miR-5571-5p hsa-miR-5688
hsa-miR-580-5p hsa-miR-628-3p hsa-miR-6833-3p hsa-miR-6844 hsa-miR-6873-3p hsa-miR-7-5p hsa-miR-7158-5p hsa-miR-8064 hsa-miR-8485 hsa-miR-9-5p hsa-miR-92a-3p hsa-miR-940 hsa-miR-95-5p

microRNA set: canonical Wnt signaling pathway involved in neural crest cell differentiation (GO:0044335)
